Glycosphingolipid Metabolic Process (GO:0006687)
Homo sapiens, Enrichr library GO Biological Process 2026

Set type: genes annotated to a Gene Ontology biological process
Resource: http://www.geneontology.org/

Genes (47):
- A3GALT2 (alpha 1,3-galactosyltransferase 2)
- A4GALT (alpha 1,4-galactosyltransferase (P1PK blood group))
- ABCA2 (ATP binding cassette subfamily A member 2)
- B3GALNT1 (beta-1,3-N-acetylgalactosaminyltransferase 1 (Globoside blood group))
- B3GALT4 (beta-1,3-galactosyltransferase 4)
- B3GNT5 (UDP-GlcNAc:betaGal beta-1,3-N-acetylglucosaminyltransferase 5)
- B4GALNT1 (beta-1,4-N-acetyl-galactosaminyltransferase 1)
- B4GALT6 (beta-1,4-galactosyltransferase 6)
- CERK (ceramide kinase)
- CERS2 (ceramide synthase 2)
- CLN6 (CLN6 transmembrane ER protein)
- DEGS1 (delta 4-desaturase, sphingolipid 1)
- ENPP7 (ectonucleotide pyrophosphatase/phosphodiesterase 7)
- FUT1 (fucosyltransferase 1 (H blood group))
- FUT2 (fucosyltransferase 2 (H blood group))
- FUT4 (fucosyltransferase 4)
- FUT6 (fucosyltransferase 6)
- FUT9 (fucosyltransferase 9)
- GAL3ST1 (galactose-3-O-sulfotransferase 1)
- GALC (galactosylceramidase)
- GBA2 (glucosylceramidase beta 2)
- GBA3 (glucosylceramidase beta 3 (gene/pseudogene))
- GLA (galactosidase alpha)
- GM2A (ganglioside GM2 activator)
- KDSR (3-ketodihydrosphingosine reductase)
- LARGE1 (LARGE xylosyl- and glucuronyltransferase 1)
- M6PR (mannose-6-phosphate receptor, cation dependent)
- NEU2 (neuraminidase 2)
- NEU3 (neuraminidase 3)
- SMPD1 (sphingomyelin phosphodiesterase 1)
- SPTLC1 (serine palmitoyltransferase long chain base subunit 1)
- SPTLC2 (serine palmitoyltransferase long chain base subunit 2)
- SPTSSA (serine palmitoyltransferase small subunit A)
- ST3GAL2 (ST3 beta-galactoside alpha-2,3-sialyltransferase 2)
- ST3GAL3 (ST3 beta-galactoside alpha-2,3-sialyltransferase 3)
- ST3GAL5 (ST3 beta-galactoside alpha-2,3-sialyltransferase 5)
- ST6GALNAC3 (ST6 N-acetylgalactosaminide alpha-2,6-sialyltransferase 3)
- ST6GALNAC5 (ST6 N-acetylgalactosaminide alpha-2,6-sialyltransferase 5)
- ST6GALNAC6 (ST6 N-acetylgalactosaminide alpha-2,6-sialyltransferase 6)
- ST8SIA1 (ST8 alpha-N-acetyl-neuraminide alpha-2,8-sialyltransferase 1)
- ST8SIA3 (ST8 alpha-N-acetyl-neuraminide alpha-2,8-sialyltransferase 3)
- ST8SIA5 (ST8 alpha-N-acetyl-neuraminide alpha-2,8-sialyltransferase 5)
- SUMF1 (sulfatase modifying factor 1)
- SUMF2 (sulfatase modifying factor 2)
- TM9SF2 (transmembrane 9 superfamily member 2)
- UGCG (UDP-glucose ceramide glucosyltransferase)
- UGT8 (UDP glycosyltransferase 8)
